prdx1
Homo sapiens, Harmonizome dataset GeneRIF Biological Term Annotations

peroxiredoxin 1. This gene encodes a member of the peroxiredoxin family of antioxidant enzymes, which reduce hydrogen peroxide and alkyl hydroperoxides. The encoded protein may play an antioxidant protective role in cells, and may contribute to the antiviral activity of CD8(+) T-cells. This protein may have a proliferative effect and play a role in cancer development or progression. Four transcript variants encoding the same protein have been identified for this gene. [provided by RefSeq, Jan 2011] (NCBI Entrez Gene Database, 5052)

Set type: biological term
Association: gene-biological term associations from literature-supported statements describing functions of genes
Measurement: association by literature curation

Genes (16):
- ILK (integrin linked kinase)
- PRDX2 (peroxiredoxin 2)
- SRP9 (signal recognition particle 9)
- CAV1 (caveolin 1)
- ABL1 (ABL proto-oncogene 1, non-receptor tyrosine kinase)
- PTGS2 (prostaglandin-endoperoxide synthase 2)
- PRDX4 (peroxiredoxin 4)
- PRDX1 (peroxiredoxin 1)
- ESR1 (estrogen receptor 1)
- PRDX6 (peroxiredoxin 6)
- PRKAA1 (protein kinase AMP-activated catalytic subunit alpha 1)
- PSMB7 (proteasome 20S subunit beta 7)
- PRDX3 (peroxiredoxin 3)
- MST1 (macrophage stimulating 1)
- PRKAA2 (protein kinase AMP-activated catalytic subunit alpha 2)
- PIN1 (peptidylprolyl cis/trans isomerase, NIMA-interacting 1)
